positive regulation of mitotic cell cycle
Danio rerio, Gene Ontology annotations

Any process that activates or increases the rate or extent of progression through the mitotic cell cycle.

Identifier: GO:0045931
Synonyms: positive regulation of mitotic cell cycle progression; positive regulation of progression through mitotic cell cycle; up regulation of progression through mitotic cell cycle; up-regulation of progression through mitotic cell cycle; upregulation of progression through mitotic cell cycle
Parent terms: is a regulation of mitotic cell cycle; is a positive regulation of cell cycle
Regulates: positively regulates mitotic cell cycle
Child terms with annotated genes: positive regulation of mitotic spindle organization (2); positive regulation of mitotic cell cycle phase transition (9)
Aspect: biological process
Evidence codes: IBA biological aspect of ancestor; IMP mutant phenotype

Genes annotated directly (2):
- cdc25b (cell division cycle 25B): acts upstream of or within, IMP PMID:24478331
- mdm2 (MDM2 proto-oncogene): involved in, IBA

Further genes annotated to more specific terms (8):
anapc5, anapc7, ccnd1, ccne1, cdc25d, fbxo5, sass6, stil
